Organism: Danio rerio
Source: Alliance of Genome Resources curated wild-type expression
Aspect: zebrafish anatomy

Genes expressed here (131):
- aanat2 (aralkylamine N-acetyltransferase 2): (Hatching:Long-pec, RNA in situ) PMID:21756345; (Adult, RNA in situ) PMID:10499549
- adamts10 (ADAM metallopeptidase with thrombospondin type 1 motif, 10): (Adult, RNA in situ) PMID:36148008
- adgrv1 (adhesion G protein-coupled receptor V1): (Larval:Day 5, immunohistochemistry) PMID:37371069
- ahi1 (Abelson helper integration site 1): (Larval:Protruding-mouth, RNA in situ) PMID:21959375
- als2b (alsin Rho guanine nucleotide exchange factor ALS2 b): (Larval:Day 4, RNA in situ) PMID:30165106
- arr3a (arrestin 3a, retinal (X-arrestin)): (Adult, RNA in situ) PMID:21299656
- asic2 (acid sensing ion channel subunit 2): (Adult, RNA in situ) PMID:25585988; (Adult, immunohistochemistry) PMID:25585988
- bhlhe22 (basic helix-loop-helix family, member e22): (Larval:Protruding-mouth, RNA in situ) PMID:21688347
- cacna2d4a (calcium voltage-gated channel auxiliary subunit alpha2delta 4a): (Adult, RNA in situ) PMID:31834350; (Larval:Protruding-mouth, RNA in situ) PMID:31834350
- cacna2d4b (calcium voltage-gated channel auxiliary subunit alpha2delta 4b): (Adult, RNA in situ) PMID:31834350; (Larval:Protruding-mouth, RNA in situ) PMID:31834350
- cadm1a (cell adhesion molecule 1a): (Adult, RNA in situ) PMID:18095341; (Larval:Day 5, RNA in situ) PMID:18095341; 1 more
- cadm1b (cell adhesion molecule 1b): (Adult, RNA in situ) PMID:18095341
- cadm2a (cell adhesion molecule 2a): (Adult, RNA in situ) PMID:18095341; (Hatching:Long-pec, RNA in situ) PMID:18095341
- cadm2b (cell adhesion molecule 2b): (Adult, RNA in situ) PMID:18095341; (Larval:Day 5, RNA in situ) PMID:18095341
- cadm3 (cell adhesion molecule 3): (Adult, RNA in situ) PMID:18095341; (Larval:Day 5, RNA in situ) PMID:18095341
- cadm4 (cell adhesion molecule 4): (Adult, RNA in situ) PMID:18095341; (Larval:Day 5, RNA in situ) PMID:18095341; 1 more
- capn5a (calpain 5a): (Larval:Day 5, RNA in situ) PMID:30029251
- capn5b (calpain 5b): (Larval:Day 5, RNA in situ) PMID:30029251
- cdhr1a (cadherin related family member 1a): (Larval:Day 4, immunohistochemistry) PMID:33330480; (Larval:Protruding-mouth, RNA in situ) PMID:33330480; 2 more
- cdipt (CDP-diacylglycerol--inositol 3-phosphatidyltransferase (phosphatidylinositol synthase)): (Adult, immunohistochemistry) PMID:21722635
- cenpv (centromere protein V): (Larval:Day 4, RNA in situ) PMID:30165106
- cerkl (CERK like autophagy regulator): (Larval:Protruding-mouth, RNA in situ) PMID:23671706
- chd7 (chromodomain helicase DNA binding protein 7): (Larval:Protruding-mouth, immunohistochemistry) PMID:36343670; (Larval:Day 4, immunohistochemistry) PMID:36343670; 1 more
- chmp2ba (charged multivesicular body protein 2Ba): (Larval:Day 4, RNA in situ) PMID:30165106
- clcc1 (chloride channel CLIC like 1): (Larval:Protruding-mouth, RNA in situ) PMID:30157172
- clrn1 (clarin 1): (Larval:Protruding-mouth, RNA in situ) PMID:24045267; (Larval:Protruding-mouth, immunohistochemistry) PMID:24045267; 4 more
- crip2 (cysteine rich protein 2): (Larval:Day 5, RNA in situ) PMID:40074973
- crx (cone-rod homeobox): (Larval:Protruding-mouth, immunohistochemistry) PMID:18816851; (Hatching:Long-pec, RNA in situ) PMID:19210963; 13 more
- cry2 (cryptochrome circadian regulator 2): (Larval:Day 5, RNA in situ) PMID:25601102
- cry3a (cryptochrome circadian regulator 3a): (Larval:Day 5, RNA in situ) PMID:25601102
- cry3b (cryptochrome circadian regulator 3b): (Larval:Day 5, RNA in situ) PMID:25601102
- cry4 (cryptochrome circadian regulator 4): (Larval:Day 5, RNA in situ) PMID:25601102
- dio2 (iodothyronine deiodinase 2): (Larval:Protruding-mouth, RNA in situ) PMID:26802877
- dio3b (iodothyronine deiodinase 3b): (Larval:Protruding-mouth, RNA in situ) PMID:26802877
- dkk1a (dickkopf WNT signaling pathway inhibitor 1a): (Adult, RNA in situ) PMID:21911394
- dpt (dermatopontin): (Adult, RNA in situ) PMID:23266816
- drd1b (dopamine receptor D1b): (Adult, RNA in situ) PMID:17393486
- dscama (DS cell adhesion molecule a): (Larval:Protruding-mouth, RNA in situ) PMID:30078982; (Hatching:Long-pec, RNA in situ) PMID:30078982; 1 more
- dscamb (DS cell adhesion molecule b): (Larval:Days 14-20, RNA in situ) PMID:29422031; (Juvenile:Days 30-44, RNA in situ) PMID:29422031; 4 more
- foxc1a (forkhead box C1a): (Adult, RNA in situ) PMID:25692557
- foxg1b (forkhead box G1b): (Larval:Protruding-mouth, RNA in situ) PMID:19379839
- gc2 (guanylyl cyclase 2): (Adult, RNA in situ) PMID:19168097
- gdnfa (glial cell derived neurotrophic factor a): (Adult, RNA in situ) PMID:18006155
- gnat1 (G protein subunit alpha transducin 1): (Larval:Protruding-mouth, RNA in situ) PMID:18816851
- gnat2 (G protein subunit alpha transducin 2): (Larval:Protruding-mouth, RNA in situ) PMID:18816851
- gnrhr4 (gonadotropin releasing hormone receptor 4): (Adult, RNA in situ) PMID:28400274
- guca1c (guanylate cyclase activator 1C): (Larval:Protruding-mouth, RNA in situ) PMID:19168097
- guca1d (guanylate cyclase activator 1d): (Larval:Protruding-mouth, RNA in situ) PMID:19168097
- gucy2d (guanylate cyclase 2D, retinal): (Larval:Protruding-mouth, RNA in situ) PMID:19168097; (Adult, RNA in situ) PMID:19168097
- gucy2f (guanylate cyclase 2F, retinal): (Larval:Protruding-mouth, RNA in situ) PMID:19168097; (Adult, RNA in situ) PMID:19168097
- guk1b (guanylate kinase 1b): (Hatching:Long-pec, RNA in situ) PMID:21756345
- inaa (internexin neuronal intermediate filament protein, alpha a): (Larval:Days 14-20, immunohistochemistry) PMID:27159642; (Adult, immunohistochemistry) PMID:27159642; 4 more
- kcnj13 (potassium inwardly rectifying channel subfamily J member 13): (Adult, RNA in situ) PMID:30846767
- kcnq5a (potassium voltage-gated channel subfamily Q member 5a): (Adult, RNA in situ) PMID:36737489
- kcnq5b (potassium voltage-gated channel subfamily Q member 5b): (Adult, RNA in situ) PMID:36737489
- kif5aa (kinesin family member 5A, a): (Larval:Day 4, RNA in situ) PMID:23684767
- kif5ba (kinesin family member 5B, a): (Larval:Day 4, RNA in situ) PMID:23684767
- kif5bb (kinesin family member 5B, b): (Larval:Day 4, RNA in situ) PMID:23684767
- kif5c (kinesin family member 5C): (Larval:Day 4, RNA in situ) PMID:23684767
- lama2 (laminin subunit alpha 2): (Adult, RNA in situ) PMID:36737489
- lrrc4ca (leucine rich repeat containing 4C, genome duplicate a): (Adult, RNA in situ) PMID:36737489
- lrrc4cb (leucine rich repeat containing 4C, genome duplicate b): (Adult, RNA in situ) PMID:36737489
- matr3l1.2 (matrin 3-like 1.2): (Larval:Protruding-mouth, RNA in situ) PMID:30165106
- msi1b (musashi RNA binding protein 1b): (Adult, RNA in situ) PMID:21407811
- myo7aa (myosin VIIAa): (Larval:Day 5, RNA in situ) PMID:24698764
- ndrg1a (N-myc downstream regulated 1a): (Hatching:Long-pec, RNA in situ) PMID:21756345
- neurod1 (neuronal differentiation 1): (Larval:Day 4, RNA in situ) PMID:17206615; (Hatching:Pec-fin, RNA in situ) PMID:17206615; 9 more
- ngfrb (nerve growth factor receptor b): (Adult, RNA in situ) PMID:35330834
- nr2e3 (nuclear receptor subfamily 2, group E, member 3): (Larval:Protruding-mouth, immunohistochemistry) PMID:19179291; (Larval:Protruding-mouth, RNA in situ) PMID:23747542; 7 more
- nr2f1b (nuclear receptor subfamily 2, group F, member 1b): (Larval:Protruding-mouth, RNA in situ) PMID:17997606
- nrl (neural retina leucine zipper): (Hatching:Long-pec, RNA in situ) PMID:22540019; (Larval:Protruding-mouth, RNA in situ) PMID:22540019
- ntf3 (neurotrophin 3): (Larval:Protruding-mouth, RNA in situ) PMID:29322524
- ntrk1 (neurotrophic tyrosine kinase, receptor, type 1): (Adult, RNA in situ) PMID:35330834
- onecut2 (one cut homeobox 2): (Larval:Protruding-mouth, RNA in situ) PMID:39768162
- opn1lw1 (opsin 1 (cone pigments), long-wave-sensitive, 1): (Larval:Protruding-mouth, RNA in situ) PMID:18816851; (Larval:Protruding-mouth, immunohistochemistry) PMID:22540019
- opn1sw1 (opsin 1 (cone pigments), short-wave-sensitive 1): (Larval:Protruding-mouth, RNA in situ) PMID:18816851; (Larval:Protruding-mouth, immunohistochemistry) PMID:22540019
- opn1sw2 (opsin 1 (cone pigments), short-wave-sensitive 2): (Larval:Protruding-mouth, immunohistochemistry) PMID:22540019; (Larval:Protruding-mouth, RNA in situ) PMID:18816851
- opn6a (opsin 6, group member a): (Adult, RNA in situ) PMID:26450929
- opn6b (opsin 6, group member b): (Adult, RNA in situ) PMID:26450929
- opn7a (opsin 7, group member a): (Adult, RNA in situ) PMID:26450929
- otx5 (orthodenticle homolog 5): (Larval:Protruding-mouth, RNA in situ) PMID:17070801; (Hatching:Long-pec, RNA in situ) PMID:17070801
- pax6b (paired box 6b): (Adult, RNA in situ) PMID:25692557
- pcdh17 (protocadherin 17): (Hatching:Long-pec, RNA in situ) PMID:19449025
- pcdh7b (protocadherin 7b): (Larval:Day 4, RNA in situ) PMID:22001682
- pcna (proliferating cell nuclear antigen): (Adult, immunohistochemistry) PMID:18157659; (Adult, immunohistochemistry) PMID:20071673
- pde6c (phosphodiesterase 6C, cGMP-specific, cone, alpha prime): (Larval:Day 5, RNA in situ) PMID:18077698
- pdlim1 (PDZ and LIM domain 1 (elfin)): (Hatching:Long-pec, RNA in situ) PMID:17045553
- pdlim2 (PDZ and LIM domain 2 (mystique)): (Hatching:Long-pec, RNA in situ) PMID:17045553
- pdlim3a (PDZ and LIM domain 3a): (Hatching:Long-pec, RNA in situ) PMID:17045553
- pdlim3b (PDZ and LIM domain 3b): (Hatching:Long-pec, RNA in situ) PMID:17045553
- pdlim4 (PDZ and LIM domain 4): (Hatching:Long-pec, RNA in situ) PMID:17045553
- pitx2 (paired-like homeodomain 2): (Adult, RNA in situ) PMID:25692557
- pou3f3a (POU class 3 homeobox 3a): (Adult, RNA in situ) PMID:9507055
- prdm1a (PR domain containing 1a, with ZNF domain): (Larval:Protruding-mouth, RNA in situ) PMID:37227126
- prl2 (prolactin 2): (Adult, RNA in situ) PMID:19584915; (Adult, immunohistochemistry) PMID:19584915
- prom1a (prominin 1a): (Adult, RNA in situ) PMID:21407811
- prom1b (prominin 1 b): (Adult, RNA in situ) PMID:21407811
- ptf1a (pancreas associated transcription factor 1a): (Hatching:Pec-fin, RNA in situ) PMID:18031679
- rbp4l (retinol binding protein 4, like): (Larval:Day 5, RNA in situ) PMID:17466280; (Larval:Protruding-mouth, RNA in situ) PMID:17466280
- rcvrn2 (recoverin 2): (Hatching:Long-pec, RNA in situ) PMID:21756345; (Pharyngula:Prim-15, RNA in situ) PMID:26246494
- rcvrn3 (recoverin 3): (Pharyngula:Prim-15, RNA in situ) PMID:26246494
- rcvrnb (recoverin b): (Pharyngula:Prim-15, RNA in situ) PMID:26246494
- rho (rhodopsin): (Larval:Days 21-29, RNA in situ) PMID:27811293; (Larval:Protruding-mouth, RNA in situ) PMID:18816851; 4 more
- rhol (rhodopsin, like): (Larval:Day 5, RNA in situ) PMID:27811293; (Larval:Days 21-29, RNA in situ) PMID:27811293; 1 more
- rs1a (retinoschisin 1a): (Hatching:Long-pec, RNA in situ) PMID:19210963; (Larval:Protruding-mouth, RNA in situ) PMID:19210963
- rx1 (retinal homeobox gene 1): (Larval:Days 7-13, RNA in situ) PMID:10473141; (Larval:Protruding-mouth, RNA in situ) PMID:18816851; 2 more
- rx2 (retinal homeobox gene 2): (Larval:Protruding-mouth, RNA in situ) PMID:10473141; (Larval:Protruding-mouth, RNA in situ) PMID:19210961; 1 more
- saga (S-antigen; retina and pineal gland (arrestin) a): (Adult, RNA in situ) PMID:21299656
- sagb (S-antigen; retina and pineal gland (arrestin) b): (Adult, RNA in situ) PMID:21299656
- sdk1a (sidekick cell adhesion molecule 1a): (Larval:Day 4, RNA in situ) PMID:30078982
- sdk1b (sidekick cell adhesion molecule 1b): (Larval:Day 4, RNA in situ) PMID:30078982
- sdk2a (sidekick cell adhesion molecule 2a): (Larval:Day 4, RNA in situ) PMID:30078982
- sdk2b (sidekick cell adhesion molecule 2b): (Larval:Day 4, RNA in situ) PMID:30078982
- siah1 (siah E3 ubiquitin protein ligase 1): (Larval:Day 5, RNA in situ) PMID:33330480; (Larval:Day 4, RNA in situ) PMID:33330480; 1 more
- siah2l (seven in absentia homolog 2 (Drosophila)-like): (Larval:Protruding-mouth, RNA in situ) PMID:33330480; (Larval:Day 5, RNA in situ) PMID:33330480; 1 more
- six7 (SIX homeobox 7): (Hatching:Long-pec, RNA in situ) PMID:27058886
- slc1a2a (solute carrier family 1 member 2a): (Larval:Protruding-mouth, RNA in situ) PMID:30995231; (Larval:Protruding-mouth, RNA in situ) PMID:20429920
- slc6a8 (solute carrier family 6 member 8): (Adult, RNA in situ) PMID:20409172
- socs1a (suppressor of cytokine signaling 1a): (Larval:Days 7-13, immunohistochemistry) PMID:23300608; (Larval:Day 5, RNA in situ) PMID:23300608
- socs3a (suppressor of cytokine signaling 3a): (Larval:Day 5, RNA in situ) PMID:23300608; (Larval:Days 7-13, immunohistochemistry) PMID:23300608
- stat3 (signal transducer and activator of transcription 3 (acute-phase response factor)): (Larval:Day 5, RNA in situ) PMID:23300608; (Larval:Days 7-13, immunohistochemistry) PMID:23300608
- syt7b (synaptotagmin VIIb): (Adult, RNA in situ) PMID:34468021
- tert (telomerase reverse transcriptase): (Adult, immunohistochemistry) PMID:18157659
- tet2 (tet methylcytosine dioxygenase 2): (Hatching:Long-pec, RNA in situ) PMID:28926578; (Larval:Protruding-mouth, RNA in situ) PMID:28926578
- tet3 (tet methylcytosine dioxygenase 3): (Hatching:Long-pec, RNA in situ) PMID:28926578; (Larval:Protruding-mouth, RNA in situ) PMID:28926578
- tgif1 (TGFB-induced factor homeobox 1): (Adult, immunohistochemistry) PMID:23918319
- thrb (thyroid hormone receptor beta): (Hatching:Long-pec, RNA in situ) PMID:32647335; (Larval:Protruding-mouth, RNA in situ) PMID:17997606
- toporsa (topoisomerase I binding, arginine/serine-rich a): (Larval:Day 4, immunohistochemistry) PMID:21159800
- tpp1 (tripeptidyl peptidase I): (Hatching:Long-pec, immunohistochemistry) PMID:23587805
- ubap1lb (ubiquitin associated protein 1-like b): (Larval:Protruding-mouth, RNA in situ) PMID:38293907
- ush1c (Usher syndrome 1C): (Larval:Day 5, RNA in situ) PMID:21757509

Further genes annotated to more specific terms (93):
cacna1fa crb3b get1 pdzd7a ctbp2l ly6pge si:ch211-185a18.2 drd4a grk7b ctbp2a eml1 epb41l5 grk7a pde6ha six6b kif3a dync1h1 gja8a pitpnb pafah1b1a per3 gnb1b ninl arr3b emc3
cep290 rp2 synj1 pde6a drd4b dre-mir-96 opn1lw2 inpp5kb opn1mw2 gngt2b aldh1a2 gjd2b crb2b gnb3b crb2a clocka gngt1 cxxc1b gnb1a gjd2a rbp3 crb3a opn4.1 grm6a pcdh15b
aipl1 ush2a syne2a grk1b kif17 aipl2 gatd3l llgl2 vim cc2d2a unc119a2 tbx2b pde6hb samd7 grm6b pde6b gngt2a slc7a14a ift88 mdka impdh1a rcvrna pde6ga unc119c six3a
pals1b dre-mir-183 foxq2 syt5a opn1mw1 cplx4a eys unc119a1 egr1 bbs4 grk1a crb1 otx2b pde6gb six3b six6a pafah1b1b gamt

Structure: retinal outer nuclear layer
The layer within the retina where the photoreceptor cell bodies reside.
Identifier: ZFA:0001464
Synonyms: retinal outer nuclear layers
Parent terms: is a anatomical entity; is a portion of tissue; part of retinal neural layer
Child terms with annotated genes: eye photoreceptor cell (122)
